renal tubule development
Mus musculus, Gene Ontology annotations

The progression of the renal tubule over time from its formation to the mature form. A renal tubule is a tube that filters, re-absorbs and secretes substances to rid an organism of waste and to play a role in fluid homeostasis.

Identifier: GO:0061326
Parent terms: is a tube development; is a epithelium development; part of renal system development
Child terms with annotated genes: renal tubule morphogenesis (86); nephron tubule development (99)
Aspect: biological process
Evidence codes: IEA electronic annotation; IMP mutant phenotype; ISO sequence orthology

Genes annotated directly (4):
- Dll1 (delta like canonical Notch ligand 1): involved in, IEA
- Prickle1 (prickle planar cell polarity protein 1): involved in, IMP PMID:25190059
- Stat1 (signal transducer and activator of transcription 1): involved in, ISO
- Ttc8 (tetratricopeptide repeat domain 8): acts upstream of or within, IMP PMID:21646512

Further genes annotated to more specific terms (102):
Abcc2, Acat1, Adamts16, Agt, Aqp1, Aqp11, BC028528, Bcl2, Bmp2, Bmp4, Calb1, Cd44, Cited1, Col4a1, Commd5, Ctnnb1, Ctnnbip1, Ctns, Dchs1, Dchs2, Dlg1, Dspp, Eya1, Fat4, Fgf1,
Fgf2, Fgf8, Fmn1, Foxd1, Gata3, Gdnf, Gli3, Gpc3, Greb1l, Grem1, Gzf1, Hdac5, Hes1, Hes5, Hey1, Heyl, Hnf1b, Hoxa11, Hoxd11, Hs2st1, Hs3st3a1, Hs3st3b1, Ilk, Irx1, Irx2,
Irx3, Jag1, Kif26b, Klhl3, Lama5, Lgr4, Lgr5, Lhx1, Lzts2, Mef2c, Mir216a, Mir216b, Mir217, Mtss1, Myc, Nog, Notch1, Notch2, Npnt, Osr1, Pax2, Pax8, Pbx1, Pgf, Pkd1,
Pkd2, Pou3f3, Pspn, Ptch1, Sall1, Shh, Six1, Slc22a1, Slc22a6, Smad4, Sox8, Sox9, Tacstd2, Tcf21, Tfap2b, Timeless, Tmem59l, Tsc2, Umod, Wnk4, Wnt1, Wnt11, Wnt4, Wnt6, Wnt7b,
Wnt9b, Wt1
